Organism: Mus musculus
Source: miEAA, MNDR precursor

microRNAs (2):
- mmu-mir-294
- mmu-mir-295

microRNA set: Mantle cell lymphoma
